PMC6151027-12864 2018 5080 MOESM3 ESM.xlsx-E18-E20 624 AR-DEGs-Symbol AR
Homo sapiens, Enrichr library Rummagene transcription factors

Study: PMC6151027
Set type: gene sets mined from supplementary tables of open-access papers
Resource: https://rummagene.com/

Genes (639):
HSP90B1, PAK1IP1, IRF8, TMEM238, YME1L1, PUS1, ATG12, TBL1XR1, SMYD1, PPP1R1B, AP3S1, G0S2, RSL1D1, FNTB, CDKN3, RNASET2, NAALADL2, CABIN1, RFT1, GCNT4, KIF4B, HYOU1, MRPL15, POLR3A, AK3,
SDC2, MCUB, SALL1, PTTG3P, DCBLD1, PAH, CPT1A, SERPINA3, LIPI, RHAG, EIF6, SLC2A13, TASP1, FAHD1, ACSM3, CKAP2, ALDH9A1, FBXO9, ZYG11B, SMPDL3A, MYBBP1A, HEBP1, TTK, TTR, BAG3,
EGFR, STEAP3, PRKY, OSMR, DNAJB9, ADAMTS17, ATP2B1, USP42, LRBA, UCHL3, YEATS2, TOP2A, GPALPP1, ACP6, BPGM, SESN1, FICD, NAV2, ANLN, PTTG1, RAB5A, DHTKD1, TIMM17A, CYP1A1, FKBP10,
SFRP1, TSKU, ADH1B, LY75, SRPRA, DNAJC21, FNIP2, NOLC1, ABCF2-H2BK1, POLDIP2, AK6, FMO3, ATAD3C, NEGR1, SLC25A4, GCNT7, WWOX, ITGA1, RIOK2, PIGV, NTRK2, IVNS1ABP, SMC2, LY75-CD302, FKBP5,
ERO1B, SLC25A47, ABCC4, INSIG1, CCN1, WDR77, CD34, SLC25A16, SCARB2, WDR36, SOCS3, RIOK1, DYNLRB2, PPP1R3C, KIF2C, APOA5, ALDH6A1, MAP1LC3A, SLC26A5, TMEM167A, FST, HSPA8, BCL2A1, NCAM1, FBXO33,
HSPH1, ASPM, TSPO2, CYP8B1, CYB5R2, PLA2G12A, HMGCR, NUDT14, CCN2, IL33R, PXDC1, TUBB1, ACOT9, DHX29, RUMY4, NELFA, NR0B2, XRCC5, EGR1, SH3YL1, CYCS, RACGAP1, DIO3, SLC12A4, PLA2R1,
JPH1, CXCL12, DLGAP5, CHAC1, BCL6, IGDCC4, ELOVL5, ZFAND5, KLF11, SLC41A1, SLC2A2, FABP7, ALDH1A2, RALGPS2, GIGYF2, PLPP6, CHCHD4, ABLIM1, ACOT8, PIWIL1, RAB27A, AMY1C, EPCAM, ODC1, C1S,
SLC2A5, PDGFRA, HMGCLL1, UBE4B, DNAJC3, TM4SF4, SLMAP, MFN1, COL14A1, PMEPA1, FOXO3, DPH6, AMY2A, TNNC1, PTTG2, BCL2L1, DDX5, WDR45B, ASB9, PTPN1, RIMBP2, LDLRAD4, EXOSC2, ITFG2, TP53RK,
MKI67, SDF2L1, PPARGC1A, PBK, TMEM41B, NXNL2, NHP2, TMEM42, DNAJC25, VAV3, ATP6V1A, MAK, CIAPIN1, DYNC1I1, CLOCK, ASCL1, PEDS1-UBE2V1, SLC16A5, SACK1D, SERPINF1, USP4, SCFD1, TTPA, NRP1, PRKX,
ALKAL2, RASGEF1A, TACC3, ABHD3, SLC13A3, KMO, KCNK5, KIAA0232, DHX37, ANKRD9, SMARCA5, PER2, UROC1, FRK, ETFBKMT, BCKDHB, LPL, URB2, GOLGA3, KNSTRN, SMS, NOC3L, NOP14, GTSE1, ECT2,
NEBL, CKS1B, GCH1, ATP2B2, SAMD11, PRRC1, CHEK2, BACH1, ADH1C, RAB40A, HMGCS1, PAQR3, CTNND2, RAB40B, CKS2, DNAJC10, CRTC1, BUB1B, ENTPD1, DRAM2, ACMSD, LYAR, AZIN1, ACOX1, CENPW,
GAPVD1, ELP2, POP5, NCAPG, RAB3GAP2, TOM1L2, ULK2, CHRFAM7A, LPIN2, FDXR, DEPDC1, EXTL3, RABGAP1L, SYDE2, PYCR2, GUCY1A1, SDAD1, GSTT1, SPTBN5, ICE2, DIMT1, G3BP1, MAPK6, URB1, RBM43,
ESRRG, KYAT1, XBP1, MID1, NAA25, PKP2, TENM2, PMFBP1, KIF20A, PPP1R3B, ZBTB16, ARNT2, BPNT2, COX11, CAMK2N1, SEBOX, UTRN, SAR1B, HEATR1, KIF15, KLF9, SCFD2, AMDHD2, HARBI1, GATM,
CAPSL, NUP210, CHURC1-FNTB, ABCD2, P2RY1, C7, NREP, LPCAT3, SMARCD3, LONRF2, ADH1A, NCLN, USO1, RAB20, RAB40AL, MPP1, DNAJB11, IQSEC1, EPB42, LIMD1, HGD, CTH, GPC4, PRRC2C, AMY1B,
YPEL2, TMF1, SERPINI1, SLC25A25, ACTR3B, HSP90B2P, GCDH, EMG1, TXNDC11, AMY1A, PALLD, ABCD3, AP1S3, SLC44A3, MKKS, MARCKS, AURKA, HELLS, HSP90AA1, ACHE, SLC22A5, SUCNR1, SELENBP1, PON2, NOM1,
TPX2, TRAFD1, PTPRG, GNPNAT1, SLC33A1, HYKK, HSPA13, LRRFIP1, IL13RA1, IRS2, PELO, ORM1, ATOH8, TXNRD3, ALAS1, HAGH, ANGPTL3, UGGT1, BASP1, GSTZ1, RGS2, IL31RA, REEP1, PPM1K, RMI2,
KIF21A, NSUN2, FZD2, PPFIBP2, COX5A, IAH1, AGPAT3, LRRC58, ITPA, CD74, RNF128, ATAD3A, TMEM200A, SAMHD1, BIRC5, SOX17, NT5C2, CEPT1, MCF2, PRELID3B, WDR3, MIB2, RRBP1, ATP7B, PPARA,
GLUL, PEX6, RRP7BP, DIO2, HSP90AA4P, ADAMTS5, DDX20, KPNA2, CA2, ORM2, LONRF1, NAB1, CYP1A2, CNOT6, GAS2, SRM, IP6K2, MMACHC, PHLDB2, CRIM1, HPS5, ABHD5, BPHL, ABCB1, PWP1,
CUL2, SOX9, COL18A1, CA13, GNL3, GCLC, HMMR, SHANK2, DNAJA4, STMN1, LEAP2, TSLIG3A, HERPUD1, MGP, LOXL2, RASD1, HACD2, ELL2, RHEB, DDX47, NEK3, NUDCD2, SUPV3L1, APOO, GNPTAB,
C1GALT1C1, HIGD1A, ARHGEF18, DDAH1, PDHX, CACNA1D, NFYC, MACROH2A2, CRAT, ARL6, ORC6, MCOLN3, TTC13, AHSA1, DMGDH, GLTP, CREM, RET, MTFR1, MCCC2, CCNG2, C6, SLC25A12, FBH1, AKR1D1,
GGACT, PLK4, TMTC2, SETD6, LARP1, SLC25A5, LYSMD3, KLHL3, DDX24, TULP1, KCNK4, LGALS2, LLPH, P2RY4, SEL1L3, MTHFR, KIF11, HOOK1, BCL2L15, B4GALT7, RRP7A, SETX, PSMG4, COCH, VKORC1L1,
ACSL5, APOA4, RUMY2, FAM217B, PHKA2, PDHA1, FAF1, NHLRC3, NUDT15, RUMY3, ZFAND4, PCYT2, MED9, STC2, CCNB2, SNX11, TMEM123, SLC25A32, NKRF, HJURP, CDK1, AGXT2, PHC1, DNAJC25-GNG10, ATAD3B,
FAH, SLC51A, NCKAP5, UTP15, ATP2A2, ACOT13, KIF4A, C1R, SERPINB10, MSMO1, PIP4P2, CYP1B1, MPST, FABP1, PINK1, MC5R, DRG2, CRELD2, CENPI, BAHD1, HMGB2, TIMP3, AMY2B, CIP2A, UBE2T,
SGO1, NOP16, DDX50, POR, FIGN, PEDS1, TMEM53, VWA8, PLA1A, CHRNA7, AMT, AGMAT, FGFR1OP2, NUSAP1, DNAJC11, SLCO1A2, HIVEP1, CDCA3, NAA15, TPP2, MAP7D2, ETFDH, HPX, PLK1, CA9,
IRF6, LYVE1, KLF13, SLC49A4, BUB1, TOX3, ST6GALNAC2, MASP2, GGCT, MRAP, MLH3, HAAO, ARHGEF3, IVD, ALDH1A1, SPDYA, CNDP2, RUMY1, HSPA5, ETNK2, SSB, MAP3K7CL, HSPA4L, CHODL, IPO7,
CDC20, POF1B, SLC38A9, HDAC9, POLR1A, NR1H4, TMEM106B, SNX10, DRC7, MFSD2A, CMPK1, PCBP2, SKA2, ABCF2
